# MP:0004100 abnormal spinal cord interneuron morphology

Organism: Mus musculus
Source: Enrichr library MGI Mammalian Phenotype 2017
Set type: genes associated with a phenotype

Genes (24):
Ascl1, Chn1, Cux2, Dbx1, Dmrt3, Draxin, Evx1, Fuz, Gdf7, Gli2, Hhat, Ift122, Intu, Isl1, Mbd4, Neurog2, Nkx6-1, Olig2, Pak4, Shh, Tk2, Tlx3, Vit, Vsx2
